# CXorf23

Organism: Homo sapiens
Source: miEAA, NPInter mature

microRNAs (17):
- hsa-miR-378d
- hsa-miR-378i
- hsa-miR-369-3p
- hsa-miR-330-3p
- hsa-miR-212-5p
- hsa-miR-378f
- hsa-miR-378c
- hsa-miR-378a-5p
- hsa-miR-1306-3p
- hsa-miR-326
- hsa-miR-378e
- hsa-miR-374a-3p
- hsa-miR-422a
- hsa-miR-374b-3p
- hsa-miR-378h
- hsa-miR-378b
- hsa-miR-382-5p
